# ZNF831 (zinc finger protein 831)

Organism: Homo sapiens
Source: ChEA3 tissue library, urinary
Content: genes co-expressed with the factor in samples of this tissue

Co-expressed genes (300):
SASH3, GPR65, TRDC, KLRC4-KLRK1, ITGAL, SIGLEC14, RPL23AP1, GBGT1, GRM5, PIK3R6, LILRA4, GPR55, NFATC3, RRN3P2, UBE2L2, VNN2, RP3-370M22.8, RAB44, ZNF705A, RPL23AP87, AC005154.7, CC2D2B, RP11-885B4.2, ZPR1P1, MPEG1,
RP11-274B21.13, CD27, INSL6, FAM90A12, ANTXRLP1, ZC3H10, GPR146, TBC1D26, CCDC180, LILRB5, SUGT1P3, RP11-353N4.5, CEP164P1, HTR2A, WASHC2EP, SPTLC1P1, TRGV2, BLID, TRBV11-3, SHISA6, CCL27, TRBV27, ZNF705EP, ZFP92, ACYP2,
POM121L9P, RFX4, CD38, ADAM20P1, PKD1L3, PHF24, VIPR2, CTC-295J13.3, OR52H2P, HCG27, RP11-295P9.13, RP11-113D6.10, CCDC150P1, RSU1P3, RP11-382B18.5, AC005779.2, FAM238A, PARP4P3, TIRAP, BMS1P4, RP11-98L12.2, ENPP7P1, DEFB109B, SIGLEC9, TRGV1,
RP11-506K19.1, RP11-303G3.6, ZBTB32, RPL23AP34, GPR79P, RP4-777O23.3, IGHE, RP11-231C14.6, ADRA1A, PPP1R2P1, RPL23AP64, HEATR4, TPTE2P6, RP11-402G3.5, CTD-2313N18.7, SIGLEC22P, LGALS9DP, MRPL35P3, AC131097.4, RP11-402G3.3, CCDC192, CHRM1, RP11-403P17.5, RP13-33H18.1, PFN1P4,
RP11-404P21.9, PKD2L2, OR5BK1P, RP11-69H7.2, AC016582.2, SIGLEC16, HSFY2, SVIL2P, RP11-381O7.3, RFPL1, ACKR5, RP11-17M15.2, GOLGA8M, RP11-403I13.4, RP11-1221G12.2, IGKJ1, ZNF267, INHCAP, RP11-236F9.2, RNASE4, AP002884.2, PPP1R2, RP11-472I20.5, RP11-903H12.5, DEFB109D,
RP11-848G14.2, BMS1P7, HCG22, AC130709.1, RP11-508N22.9, DEFB109A, IDSP1, IFITM4P, FOXN3, MISFA, RP11-407P15.1, NKAPP1, RP11-505K9.4, RPL23AP53, H3P4, PFN1P3, RP11-77K12.5, PFN1P6, RP4-614O4.11, RP11-369J21.13, TRGV4, BTG1P1, BMS1P21, RP11-403I13.9, LINC00674,
CTXN2, ANOS2P, RP11-23J9.7, RP11-12A20.11, IGKJ2, RP11-672F9.1, CTD-2285G11.1, RP11-697N18.3, AF011889.5, TANGO6, MIPEPP3, TRGV5, RP11-15B24.5, RPL13P6, CSNK1G1, RP11-123K3.4, RBFOX1, RP11-474N8.9, NCKAP1L, CTD-2207L17.1, CTD-2666L21.1, RP1-37E16.12, FAM187B2P, RP5-937E21.8, VPS11,
FAM91A3P, CYP2G1P, RP11-574E24.3, RP11-586K12.13, AL365273.1, PGBD4P3, AC243587.1, HMGN2P5, SNUPN, TSSK1B, RP11-15B24.3, RP11-81A22.5, KCNIP2, SPDYE18, EEF1DP7, C3orf86P, TEX21P, RP11-529I21.2, SP140, SRP54-AS1, CD48, RP11-193F5.4, CHMP4A, RP11-244K5.6, STPG4,
ARSLP1, AC018804.6, RP11-55J15.2, TAS2R12P, XX-FW81066F1.2, NUP210P3, RP1-302G2.5, FAM90A2P, ZFP90, RP11-756A22.7, OR7E12P, WASHC2FP, SMURF2P1, ABCB4, TRGV3, RP3-465N24.5, RP11-157L3.6, MBL1P, PARGP1, PFN1P8, AC055876.1, RP11-266K4.1, ZCCHC18, ADAM7, RP11-795F19.5,
GLUD1P2, TEX12, MGAM2, ART4, RPSAP41, RP11-727A23.8, ULK4P2, ANG, TDH, SERTM2, RP11-574K11.31, HMGN2P35, KRTAP5-11, ADAMTS7P4, SERGEF, RP11-1223D19.2, NINJ2, RP11-343C2.9, ZC3H12B, AC023908.1, NR2E3, STRIP1, RP11-458D21.5, AC007272.3, AC129778.2,
OR5AH1P, STEAP4, MBL3P, RP11-342A23.1, RP11-340E6.1, OR2A1, FGF10, RP11-301M17.1, RP11-763B22.3, AP000925.2, OR8T1P, UBXN8, RP11-529H20.3, LA16C-306E5.2, RP11-84A14.6, RP11-100G15.10, IGKJ4, FAM90A1, YTHDF3, UHRF2P1, PGA4, RPL7P52, PTCHD3P1, RP11-403F21.4, RP11-495P10.10,
MLIP, TPTE2P3, CR848007.2, RNASE2, KCNK4, KIZ, AC092835.2, OR52V1P, RPL23AP11, HLA-J, AGAP10P, RP11-192N10.2, RP11-91K8.4, TPTEP1, RP11-58C22.1, SRD5A2, RPS10P2, RP11-454P7.3, RCL1, RPS21P4, IDS, RP11-478C6.2, TSTD3P, AC090958.5, GLUD1P3
